Curated Gene Ontology annotations of one organism
Evidence codes: ISS sequence or structural similarity

mitochondrial inner membrane (cellular component, GO:0005743)
- MT-CYB (Cytochrome b): located in, ISS

Organism: Artibeus fraterculus
